SK&F-106686
Homo sapiens, Probes & Drugs

Targets (6):
- ADRA2C (adrenoceptor alpha 2C): cellular pActivity 7.46
- ADRA2A (adrenoceptor alpha 2A): cellular pActivity 7.51
- ADRA2B (adrenoceptor alpha 2B): cellular pActivity 7.82
- ADRA1B (adrenoceptor alpha 1B): cellular pActivity 7.82
- ADRA1D (adrenoceptor alpha 1D): cellular pActivity 8.92
- ADRA1A (adrenoceptor alpha 1A): cellular pActivity 7.24
